# metabolic syndrome x; obesity

Organism: Homo sapiens
Source: Harmonizome dataset GAD Gene-Disease Associations
Set type: disease
Association: gene-disease associations curated from genetic association studies
Measurement: genetic association by data aggregation from genome-wide association and other genetic association studies

disease cluster belonging to disease group metabolic (Genetic Association Database)

Genes (12):
- ADIPOQ (adiponectin, C1Q and collagen domain containing)
- CCN1 (cellular communication network factor 1)
- CEBPA (CCAAT enhancer binding protein alpha)
- CETP (cholesteryl ester transfer protein)
- FAAH (fatty acid amide hydrolase)
- GHRL (ghrelin and obestatin prepropeptide)
- IL6 (interleukin 6)
- MC4R (melanocortin 4 receptor)
- NR3C1 (nuclear receptor subfamily 3 group C member 1)
- PLIN1 (perilipin 1)
- PPARG (peroxisome proliferator activated receptor gamma)
- UCP2 (uncoupling protein 2)
